# Aldehyde Dehydrogenase [NAD(P)+] Activity (GO:0004030)

Organism: Homo sapiens
Source: Enrichr library GO Molecular Function 2026
Set type: genes annotated to a Gene Ontology molecular function
Resource: http://www.geneontology.org/

Genes (15):
- ALDH16A1 (aldehyde dehydrogenase 16 family member A1)
- ALDH1A1 (aldehyde dehydrogenase 1 family member A1)
- ALDH1A2 (aldehyde dehydrogenase 1 family member A2)
- ALDH1A3 (aldehyde dehydrogenase 1 family member A3)
- ALDH1B1 (aldehyde dehydrogenase 1 family member B1)
- ALDH1L1 (aldehyde dehydrogenase 1 family member L1)
- ALDH1L2 (aldehyde dehydrogenase 1 family member L2)
- ALDH2 (aldehyde dehydrogenase 2 family member)
- ALDH3A1 (aldehyde dehydrogenase 3 family member A1)
- ALDH3A2 (aldehyde dehydrogenase 3 family member A2)
- ALDH3B1 (aldehyde dehydrogenase 3 family member B1)
- ALDH3B2 (aldehyde dehydrogenase 3 family member B2)
- ALDH4A1 (aldehyde dehydrogenase 4 family member A1)
- ALDH7A1 (aldehyde dehydrogenase 7 family member A1)
- ALDH9A1 (aldehyde dehydrogenase 9 family member A1)
